microtubule cytoskeleton organization involved in establishment of planar polarity
Mus musculus, Gene Ontology annotations

A process that is carried out at the cellular level which results in the assembly, arrangement of constituent parts, or disassembly of cytoskeletal structures comprising microtubules and their associated proteins and contributes to the establishment of planar polarity.

Identifier: GO:0090176
Synonyms: microtubule cytoskeleton organisation involved in establishment of planar polarity
Parent terms: is a microtubule cytoskeleton organization; part of establishment of planar polarity
Aspect: biological process
Evidence codes: IEA electronic annotation; IGI genetic interaction; IMP mutant phenotype

Genes annotated directly (3):
- Pafah1b1 (platelet-activating factor acetylhydrolase, isoform 1b, subunit 1): involved in, IMP PMID:23533177
- Brsk1 (BR serine/threonine kinase 1): involved in, IGI with Brsk2 (occurs in hippocampal neuron; regulates neuron projection development; regulates axonogenesis) PMID:18268107; IEA
- Brsk2 (BR serine/threonine kinase 2): involved in, IGI with Brsk1 (occurs in hippocampal neuron; regulates neuron projection development; regulates axonogenesis) PMID:18268107; IEA
